Organism: Homo sapiens
Source: Harmonizome dataset NURSA Protein-Protein Interactions
Set type: interacting protein
Association: protein-protein associations by co-occurrence of proteins in complexes recovered using IP-MS
Measurement: protein complex by immuno-precipitation followed by mass spectrometry

Genes (7):
PTBP2, FADD, SLC2A4RG, FNDC11, CD1E, RILPL1, RBP7

Set: LOC100130283
uncharacterized LOC100130283.  (NCBI Entrez Gene Database, 100130283)
Link: http://www.ncbi.nlm.nih.gov/gene/100130283
